Disease: congenital disorder of glycosylation Iaa
Species: Drosophila melanogaster
Database: Alliance of Genome Resources disease annotations
Description: A congenital disorder of glycosylation I that is characterized by fibroblasts with reduced dolichol profiles and enhanced accumulation of free cholesterol and has material basis in homozygous mutation in the NUS1 gene on chromosome 6q22.
Identifier: DOID:0080553
Synonyms: CDG1AA; congenital disorder of glycosylation 1aa; congenital disorder of glycosylation type 1AA; congenital disorder of glycosylation type Iaa
Parent terms: is a congenital disorder of glycosylation type I; is a autosomal recessive disease
Evidence codes: IEA electronic annotation

Associated genes (1):
- Tango14 (Transport and Golgi organization 14): implicated via orthology, IEA based on NUS1 (Hsa)
